Organism: Homo sapiens
Source: Enrichr library Jensen COMPARTMENTS
Set type: proteins located in a subcellular compartment
Resource: http://compartments.jensenlab.org/

Genes (104):
- AIF1 (allograft inflammatory factor 1)
- AMIGO1 (adhesion molecule with Ig like domain 1)
- ASS1 (argininosuccinate synthase 1)
- ASTN1 (astrotactin 1)
- ASTN2 (astrotactin 2)
- AZIN2 (antizyme inhibitor 2)
- BGLAP (bone gamma-carboxyglutamate protein)
- BRD1 (bromodomain containing 1)
- CACNA1F (calcium voltage-gated channel subunit alpha1 F)
- CCK (cholecystokinin)
- CCR2 (C-C motif chemokine receptor 2)
- CDK5 (cyclin dependent kinase 5)
- CHRNA10 (cholinergic receptor nicotinic alpha 10 subunit)
- CNGA3 (cyclic nucleotide gated channel subunit alpha 3)
- CNR2 (cannabinoid receptor 2)
- CNTNAP2 (contactin associated protein 2)
- CPNE5 (copine 5)
- CPNE6 (copine 6)
- CRH (corticotropin releasing hormone)
- CRYAB (crystallin alpha B)
- CTNND2 (catenin delta 2)
- CTSV (cathepsin V)
- DDN (dendrin)
- DRD2 (dopamine receptor D2)
- DRP2 (dystrophin related protein 2)
- EFNA2 (ephrin A2)
- ENDOG (endonuclease G)
- ENO2 (enolase 2)
- EPHA4 (EPH receptor A4)
- FMR1 (fragile X messenger ribonucleoprotein 1)
- FUS (FUS DNA/RNA binding protein)
- GLRA1 (glycine receptor alpha 1)
- GLRA3 (glycine receptor alpha 3)
- GLRA4 (glycine receptor alpha 4 (pseudogene))
- GLUL (glutamate-ammonia ligase)
- GNRH1 (gonadotropin releasing hormone 1)
- GOT2 (glutamic-oxaloacetic transaminase 2)
- GRIK2 (glutamate ionotropic receptor kainate type subunit 2)
- GRIK3 (glutamate ionotropic receptor kainate type subunit 3)
- GRIK5 (glutamate ionotropic receptor kainate type subunit 5)
- HDAC6 (histone deacetylase 6)
- HPCA (hippocalcin)
- HTR5A (5-hydroxytryptamine receptor 5A)
- IFNG (interferon gamma)
- ITGA1 (integrin subunit alpha 1)
- ITGA8 (integrin subunit alpha 8)
- KCNA1 (potassium voltage-gated channel subfamily A member 1)
- KCNA2 (potassium voltage-gated channel subfamily A member 2)
- KCNAB1 (potassium voltage-gated channel subfamily A regulatory beta subunit 1)
- KCNB1 (potassium voltage-gated channel subfamily B member 1)
- KCNB2 (potassium voltage-gated channel subfamily B member 2)
- KCNC2 (potassium voltage-gated channel subfamily C member 2)
- KCNC3 (potassium voltage-gated channel subfamily C member 3)
- KCND2 (potassium voltage-gated channel subfamily D member 2)
- KCNE3 (potassium voltage-gated channel subfamily E regulatory subunit 3)
- KCNK1 (potassium two pore domain channel subfamily K member 1)
- KLHL24 (kelch like family member 24)
- LRIT3 (leucine rich repeat, Ig-like and transmembrane domains 3)
- LRRK2 (leucine rich repeat kinase 2)
- MAP2K4 (mitogen-activated protein kinase kinase 4)
- MAPK1 (mitogen-activated protein kinase 1)
- MCRS1 (microspherule protein 1)
- NAIP (NLR family apoptosis inhibitory protein)
- NDN (necdin, MAGE family member)
- NEURL1 (neuralized E3 ubiquitin protein ligase 1)
- NEUROG1 (neurogenin 1)
- NGB (neuroglobin)
- NPFF (neuropeptide FF-amide peptide precursor)
- NSMF (NMDA receptor synaptonuclear signaling and neuronal migration factor)
- NTSR1 (neurotensin receptor 1)
- OLFM1 (olfactomedin 1)
- OPRK1 (opioid receptor kappa 1)
- OPRM1 (opioid receptor mu 1)
- PAM (peptidylglycine alpha-amidating monooxygenase)
- PCSK2 (proprotein convertase subtilisin/kexin type 2)
- PDE10A (phosphodiesterase 10A)
- PDE11A (phosphodiesterase 11A)
- PDE9A (phosphodiesterase 9A)
- PDPK1 (3-phosphoinositide dependent protein kinase 1)
- PENK (proenkephalin)
- PI4K2A (phosphatidylinositol 4-kinase type 2 alpha)
- PPP1CA (protein phosphatase 1 catalytic subunit alpha)
- PPP5C (protein phosphatase 5 catalytic subunit)
- PTPRN (protein tyrosine phosphatase receptor type N)
- RACK1 (receptor for activated C kinase 1)
- RBFOX3 (RNA binding fox-1 homolog 3)
- RGS8 (regulator of G protein signaling 8)
- RUFY3 (RUN and FYVE domain containing 3)
- SHTN1 (shootin 1)
- SIRT2 (sirtuin 2)
- SLC17A8 (solute carrier family 17 member 8)
- SLC5A7 (solute carrier family 5 member 7)
- SLC8A2 (solute carrier family 8 member A2)
- SLC8A3 (solute carrier family 8 member A3)
- SMN1 (survival of motor neuron 1, telomeric)
- SMN2 (survival of motor neuron 2, centromeric)
- SYNPO (synaptopodin)
- TH (tyrosine hydroxylase)
- TMEM100 (transmembrane protein 100)
- TOP1 (DNA topoisomerase I)
- TRPM2 (transient receptor potential cation channel subfamily M member 2)
- TTLL7 (tubulin tyrosine ligase like 7)
- UCN (urocortin)
- ZPR1 (ZPR1 zinc finger)

Set: Perikaryon
